# photosensitive trichothiodystrophy 3

Organism: Homo sapiens
Source: Alliance of Genome Resources disease annotations
Evidence codes: IAGP association of genotype and phenotype

A photosensitive trichothiodystrophy that has material basis in homozygous or compound heterozygous mutation in the GTF2H5 gene on chromosome 6q25.3.

Associated genes (1):
- GTF2H5 (general transcription factor IIH subunit 5): implicated, IAGP

Identifier: DOID:0111871
Synonyms: trichothiodystrophy, complementation group A; TTD3; TTDA
Parent terms: is a autosomal recessive disease; is a photosensitive trichothiodystrophy
